Regulator: Mta2 (metastasis-associated gene family, member 2)
Organism: Mus musculus
Source: RegNetwork

Targets (41):
- Cbx5 (chromobox 5)
- Chd4 (chromodomain helicase DNA binding protein 4)
- Chd7 (chromodomain helicase DNA binding protein 7)
- Csnk2a1 (casein kinase 2, alpha 1 polypeptide)
- Esrrb (estrogen related receptor, beta)
- Gata1 (GATA binding protein 1)
- Gatad2a (GATA zinc finger domain containing 2A)
- Hdac1 (histone deacetylase 1)
- Hdac10 (histone deacetylase 10)
- Hdac11 (histone deacetylase 11)
- Hdac2 (histone deacetylase 2)
- Hdac4 (histone deacetylase 4)
- Hdac6 (histone deacetylase 6)
- Hdac7 (histone deacetylase 7)
- Hdac8 (histone deacetylase 8)
- Hr (Hr, lysine demethylase and nuclear receptor corepressor)
- Ing2 (inhibitor of growth family, member 2)
- L3mbtl2 (L3MBTL2 polycomb repressive complex 1 subunit)
- Mbd2 (methyl-CpG binding domain protein 2)
- Mbd3 (methyl-CpG binding domain protein 3)
- Morf4l1 (mortality factor 4 like 1)
- Mta1 (metastasis associated 1)
- Mta2 (metastasis-associated gene family, member 2)
- Mta3 (metastasis associated 3)
- Nanog (Nanog homeobox)
- Phf12 (PHD finger protein 12)
- Phf21a (PHD finger protein 21A)
- Pou5f1 (POU domain, class 5, transcription factor 1)
- Rbbp4 (retinoblastoma binding protein 4, chromatin remodeling factor)
- Rbbp7 (retinoblastoma binding protein 7, chromatin remodeling factor)
- Runx1 (runt related transcription factor 1)
- Sall1 (spalt like transcription factor 1)
- Sall4 (spalt like transcription factor 4)
- Sap18 (Sin3A-associated polypeptide 18)
- Sap30 (Sin3A associated protein 30)
- Satb2 (special AT-rich sequence binding protein 2)
- Sox2 (SRY (sex determining region Y)-box 2)
- Suds3 (suppressor of defective silencing 3 homolog (S. cerevisiae))
- Tfcp2l1 (transcription factor CP2-like 1)
- Zfp217 (zinc finger protein 217)
- Zfpm1 (zinc finger protein, multitype 1)
